Organism: Saccharomyces cerevisiae S288C
Source: Alliance of Genome Resources disease annotations
Evidence codes: IEA electronic annotation; ISS sequence or structural similarity

Associated genes (1):
- MLH1 (mismatch repair ATPase MLH1): implicated, ISS based on MLH1 (Hsa) PMID:8128251 | implicated via orthology, IEA based on MLH1 (Hsa)

Further genes annotated to more specific terms (2):
- HNT2 (bis(5'-adenosyl)-triphosphatase)
- MSH2 (mismatch repair ATPase MSH2)

Disease: hereditary nonpolyposis colorectal cancer type 2
A Lynch syndrome that has material basis in heterozygous mutation in the MLH1 gene on chromosome 3p22.2.
Identifier: DOID:0070274
Synonyms: COCA2; familial nonpolyposis colon cancer type 2; FCC2; HNPCC2
Parent terms: is a Lynch syndrome
Child terms with annotated genes: Muir-Torre syndrome (3)
